Dehydration
Homo sapiens, Enrichr library DisGeNET

Set type: genes associated with a disease
Resource: https://www.disgenet.org

Genes (89):
- ABCC8 (ATP binding cassette subfamily C member 8)
- ABHD5 (abhydrolase domain containing 5, lysophosphatidic acid acyltransferase)
- ACAT1 (acetyl-CoA acetyltransferase 1)
- ACSF3 (acyl-CoA synthetase family member 3)
- ADH1B (alcohol dehydrogenase 1B (class I), beta polypeptide)
- AQP2 (aquaporin 2)
- AQP4 (aquaporin 4)
- ATP6V0A4 (ATPase H+ transporting V0 subunit a4)
- AVP (arginine vasopressin)
- AVPR2 (arginine vasopressin receptor 2)
- AWAT1 (acyl-CoA wax alcohol acyltransferase 1)
- CA12 (carbonic anhydrase 12)
- CAPN1 (calpain 1)
- CFTR (CF transmembrane conductance regulator)
- CKAP4 (cytoskeleton associated protein 4)
- CLCNKB (chloride voltage-gated channel Kb)
- CST6 (cystatin E/M)
- CTNS (cystinosin, lysosomal cystine transporter)
- CYP11A1 (cytochrome P450 family 11 subfamily A member 1)
- CYP11B2 (cytochrome P450 family 11 subfamily B member 2)
- CYP24A1 (cytochrome P450 family 24 subfamily A member 1)
- DGAT2 (diacylglycerol O-acyltransferase 2)
- DPYD (dihydropyrimidine dehydrogenase)
- EIF2AK3 (eukaryotic translation initiation factor 2 alpha kinase 3)
- ENTPD1 (ectonucleoside triphosphate diphosphohydrolase 1)
- FXYD5 (FXYD domain containing ion transport regulator 5)
- GCK (glucokinase)
- GPT (glutamic--pyruvic transaminase)
- HACD1 (3-hydroxyacyl-CoA dehydratase 1)
- HAS2 (hyaluronan synthase 2)
- HBA1 (hemoglobin subunit alpha 1)
- HBA2 (hemoglobin subunit alpha 2)
- HEY1 (hes related family bHLH transcription factor with YRPW motif 1)
- HPGDS (hematopoietic prostaglandin D synthase)
- HSD3B2 (hydroxy-delta-5-steroid dehydrogenase, 3 beta- and steroid delta-isomerase 2)
- HYMAI (hydatidiform mole associated and imprinted)
- INS (insulin)
- ITGB4 (integrin subunit beta 4)
- IVD (isovaleryl-CoA dehydrogenase)
- KCNJ1 (potassium inwardly rectifying channel subfamily J member 1)
- KCNJ10 (potassium inwardly rectifying channel subfamily J member 10)
- KCNJ11 (potassium inwardly rectifying channel subfamily J member 11)
- KL (klotho)
- LAMA3 (laminin subunit alpha 3)
- LAMB3 (laminin subunit beta 3)
- LAMC2 (laminin subunit gamma 2)
- LCT (lactase)
- MCEE (methylmalonyl-CoA epimerase)
- MMAA (metabolism of cobalamin associated A)
- MMAB (metabolism of cobalamin associated B)
- MMUT (methylmalonyl-CoA mutase)
- MYO5B (myosin VB)
- NEUROG3 (neurogenin 3)
- NR0B1 (nuclear receptor subfamily 0 group B member 1)
- NR3C2 (nuclear receptor subfamily 3 group C member 2)
- OCRL (OCRL inositol polyphosphate-5-phosphatase)
- OXT (oxytocin/neurophysin I prepropeptide)
- PCCA (propionyl-CoA carboxylase subunit alpha)
- PCCB (propionyl-CoA carboxylase subunit beta)
- PDX1 (pancreatic and duodenal homeobox 1)
- PIEZO1 (piezo type mechanosensitive ion channel component 1 (Er blood group))
- PKHD1 (PKHD1 ciliary IPT domain containing fibrocystin/polyductin)
- PLA2G4A (phospholipase A2 group IVA)
- PLAGL1 (PLAG1 like zinc finger 1)
- PLEC (plectin)
- PPARG (peroxisome proliferator activated receptor gamma)
- PTGDS (prostaglandin D2 synthase)
- RPE65 (retinoid isomerohydrolase RPE65)
- SARDH (sarcosine dehydrogenase)
- SCNN1A (sodium channel epithelial 1 subunit alpha)
- SCNN1B (sodium channel epithelial 1 subunit beta)
- SCNN1G (sodium channel epithelial 1 subunit gamma)
- SDHB (succinate dehydrogenase complex iron sulfur subunit B)
- SDS (serine dehydratase)
- SERPINA13P (serpin family A member 13, pseudogene)
- SGK1 (serum/glucocorticoid regulated kinase 1)
- SLC12A1 (solute carrier family 12 member 1)
- SLC26A3 (solute carrier family 26 member 3)
- SLC27A4 (solute carrier family 27 member 4)
- SPINK5 (serine peptidase inhibitor Kazal type 5)
- SRR (serine racemase)
- ST14 (ST14 transmembrane serine protease matriptase)
- STAT3 (signal transducer and activator of transcription 3)
- STX3 (syntaxin 3)
- TP63 (tumor protein p63)
- UGT1A1 (UDP glucuronosyltransferase family 1 member A1)
- UVRAG (UV radiation resistance associated)
- VPS33B (VPS33B late endosome and lysosome associated)
- ZFP57 (ZFP57 zinc finger protein)
